# TRIOKINASE AND FMN CYCLASE DEFICIENCY SYNDROME

Organism: Homo sapiens
Source: Rat Genome Database disease ontology annotations
Evidence codes: IAGP association of genotype and phenotype

This is is a multisystem disease with possible issues including cataract, developmental delay, liver dysfunction, microcytic anemia, and cerebellar hypoplasia.

Genes annotated directly (1):
- TKFC (triokinase and FMN cyclase): IAGP from OMIM; IAGP from ClinVar PMID:25741868

Identifier: DOID:9001881
Synonyms: TKFCD
Parent terms: is a cataract; is a Developmental Disabilities
